Organism: Homo sapiens
Source: miEAA, miRTarBase mature

microRNAs (1):
hsa-miR-1227-3p

microRNA set: TRPM5
